Transcription factor: PRDM5 (PR/SET domain 5)
Species: Homo sapiens
Database: ChEA3 tissue library, adipose
Content: genes co-expressed with the factor in samples of this tissue

Co-expressed genes (300):
CPLANE1, ZNF236, MCM9, NF1, ATAD2B, ZNF292, ALMS1, KIAA0825, CHD9, DDHD1, KDM5A, BIRC6, BDP1, PUS7L, RIF1, PLEKHA5, ERCC6L2, APLF, QSER1, ZNF264, BLTP1, SPG11, SPICE1, ZBED6, VPS13C,
TOGARAM1, TIGD1, CEP350, SHPRH, BRWD1, ZNF81, CCDC171, ZNF250, TRPM7, SETX, USP45, UBR5, ZNF782, XRN1, ADAM32, CCDC169, MED13, RP11-454F8.2, ZNF451, ZNF708, NPAT, MCPH1, HELZ, INVS, POFUT3,
BRAF, ZNF587B, WDFY3, ZNF407, CHP2, RP11-9J18.1, SMG1, TTC21B, CLASP2, ZFYVE26, ZNF619, N4BP2, TEX35, ANKRD26, EFCAB5, ZNF808, ZNF141, USP34, TUT4, NRDE2, SMAD2, CFL1P1, KMT2C, HERC1, CLOCK,
LPP, LHFPL5, MKLN1, VPS13D, NOTCH2NLA, TPH2, SCLT1, MED13L, FANCM, ASH1L, TSEN2, VPS13A, EFCAB13, SMG1P3, RP11-646I6.3, GIGYF2, KDM4C, MDN1, AVL9, SRD5A1, ZNF621, PHF3, ERVW-1, MTAP, ALG11,
USF3, INO80D, CTD-2554C21.2, ZNF484, RAD51B, RP11-749H20.3, FMO5, PGBD2, DMXL1, DST, CCDC7, ATG2B, DNAJC16, TRAPPC3L, FBXO15, PCDHGB8P, SERPINA10, CHD6, KANSL1L, ZNF611, CFAP69, FCRL5, KIAA0586, SLC22A25, ZNF347,
GPATCH2L, INSYN2A, ZBTB37, CSTPP1, RP11-453N18.1, OTULIN, ZNF471, VPS13B, CRYBG3, RELL1, BRWD3, ZNF780A, RP11-386I23.1, ZNF442, IGFL4, CDK12, ZNF417, BORCS5, RP11-536C10.3, AKAP9, ATF7IP, ZNF623, TEX10, BAZ2B, FNDC3B,
ZNF780B, ABCA6, ZNF429, NBEAL1, ZNF555, PFN1P2, SMG1P5, MAML2, CSMD3, B4GALNT2, TRAF6, EFHC1, MBD5, RP11-484L7.2, ARHGAP5, DIP2B, CC2D2A, KCNV1, MPV17L, PPIP5K2, CHRM5, MYCBP2, THADA, AMN1, TECRL,
BRD10, DYNC2H1, RBMS3, FRYL, ADGB, TAS2R30, DDX6, LYST, CAPS2, ZNF91, ICE1, RDH16, BTBD18, CSPP1, UBE3D, TRIP12, PCNX1, NFX1, SCAPER, TULP4, MLH3, SCART1, SPATA6L, FBXL4, RP11-15J10.8,
AFF4, TCAF2, ATM, TMPPE, ZNF480, TNKS, SDCCAG8, MAGI2, SBNO1, SCAF8, BTBD7, EPPIN, AGO3, REV3L, RP1-76C18.1, ZNF714, PAXIP1, TRDMT1, UTRN, FBXL2, VCPIP1, SLC30A4, ELK4, SBF2, PHC3,
XRCC2, ZSCAN25, CDC42BPA, USP9X, ZC3H12C, CCDC30, RALGAPA1P1, ZNF587, FAT4, ANKRD17, ZNF814, RBM12B, HIPK3, RNF213, ASB4, PCM1, PSMD10P1, DDX18P1, YAF2, ACSM2A, CBX5, ZNF280D, LOC100421166, KMT2A, ZNF626,
RP11-274B21.1, SLC60A2, PCDHGB9P, ZDBF2, CDK13, EFCAB6, CYP20A1, TAS2R19, ZNF800, TET1, ARGFXP2, ZNF486, TOR1AIP2, GCSAML, ZBTB10, RP11-176H8.1, DGKH, SMG1P1, TSPAN19, TMEM67, GALK2, ANKRD36B, ATXN1, KIF1B, ZNF776,
MAK, RALGAPA1, RP11-1264N5.1, FYB2, MDM4, PRDX3P4, PHACTR2, HECTD4, PCDHGA8, POTEC, PHF20L1, DLEU1, GGNBP1, TAS2R18P, SNTB2, TAS2R13, ZNF552, AC096949.1, ZNF644, OSBPL10, AC004076.7, DIP2C-AS1, MON2, HUWE1, TMEM14EP
